Organism: Homo sapiens
Source: Harmonizome dataset Pathway Commons Protein-Protein Interactions
Set type: interacting protein
Association: protein-protein associations from low-throughput or high-throughput protein-protein interaction data
Measurement: association by data aggregation

Genes (5):
UBC, SUMO2, APP, UBD, CEP250

Set: ZKSCAN1
zinc finger with KRAB and SCAN domains 1. The ZKSCAN1 gene encodes a transcriptional regulator of the KRAB (Kruppel-associated box) subfamily of zinc finger proteins, which contain repeated Cys2-His2 (C2H2) zinc finger domains that are connected by conserved sequences, called H/C links (summarized by Tommerup and Vissing, 1995 [PubMed 7557990]). Transcriptional regulatory proteins containing tandemly repeated zinc finger domains are thought to be involved in both normal and abnormal cellular proliferation and differentiation. See ZNF91 (MIM 603971) for general information on zinc finger proteins.[supplied by OMIM, Jul 2010] (NCBI Entrez Gene Database, 7586)
Link: http://www.ncbi.nlm.nih.gov/gene/7586
